Transcription factor: DBX2 (developing brain homeobox 2)
Species: Homo sapiens
Database: ChEA3 tissue library, cervix
Content: genes co-expressed with the factor in samples of this tissue

Co-expressed genes (300):
CAPN6, CXCL12, PDGFRA, SMPDL3A, RP5-981L23.2, PCDHA8, POMC, ANGPTL2, MASP1, GPC6, PCDHB3, SERPINF1, PRRX1, C1R, WNT2, PCDHA3, FAM20A, SOBP, CPXM1, CYBRD1, TMOD1, WT1, MXRA8, PAM, NIPAL2,
ANPEP, CD248, FAM162B, SLC40A1, PGM5P4, GAS1, AGTR1, MAP1A, SLC2A10, COL24A1, TRPC3, DCN, CLDN23, COL1A2, PWWP3B, RP11-798K23.5, FMOD, ABCA8, NFATC4, VAT1L, SNX9, PCDHGB2, OLFML2B, TBC1D3E, ADAM33,
PCDHGB4, PCDHB5, C1S, SNAP91, HGF, SPHKAP, METTL24, CNRIP1, RET, MAN1A1, HFM1, PCDHA7, FGF7, FBLN1, XPNPEP2, TWIST1, PLPP4, RNF144A, CLMP, HSPB6, COL14A1, ITM2B, LL0XNC01-240C2.1, RFX8, CTSO,
KANK2, CEMIP, PCDHGA2, HOXD12, MDFIC, PENK, CNTN4, MMP2, RP11-578F21.10, PBXIP1, WIPI1, PTGDR, CCDC71L, PCDHGA11, HOXD13, NLGN1, ADAMTS5, RP11-703I16.3, TIMP2, PCDHGB7, MAGEH1, HEPH, PCDHA6, MAPK10, ZEB1,
EBF3, CNTNAP3P1, PF4V1, SELENOP, STON1, PTGFR, TCEAL2, TPST1, KCND2, PCDHB4, BCL2L10, RAB23, LTBP1, GTF2IP4, SERPING1, ANTXR1, KCNK2, BRINP1, S1PR3, ST6GALNAC5, NDN, SERINC1, SSC5D, SYNDIG1, ZNF502,
OLFML3, FAM131B, SPON2, LRRC66, PLAAT5, BEND6, MAP3K5, SALL1, WBP1L, EMILIN1, C11orf87, CRHR1, ABCA6, PCDHGA12, LUM, EPYC, RBMXP4, TMEM100, RASL12, PCDHGA4, DIRAS3, PCDHA13, ATP5PBP5, LOC100421166, PAMR1,
RBM24, MAGED4, H2BW2, LRCH2, UBE2D3P3, KERA, DIRC1, TRPC4, PROS1, CTSK, CA12, MICU3, MAGED4B, CCDC178, GSTA4, EFEMP2, PCDHGA3, NKAIN2, PCDHA2, COL6A3, SEMA3C, SCPEP1, EIF3KP1, PCDHB7, TCEAL7,
KL, MRC2, ISLR, SERP2, PDZRN3, CDO1, ZCCHC24, SLC2A12, GPRASP2, TMEM204, C1QTNF5, LRFN5, SH3PXD2B, APBB1, CALD1, RSPO1, IRS1, ZNF454, IL1R1, KCNA4, AXIN2, MTCL3, DCAF12L2, TMEM196, TMEM252,
GPR88, C8orf48, MAP6, WWTR1, TMEM200A, CLIC4, RND3, PURG, EMILIN2, PLPP1, SFRP1, LOX, RAMP1, FNDC4, DPYSL3, AMOT, MAF, NBL1, RP11-137N23.1, HTRA1, GNG8, ZNF521, S1PR1, IGFBP4, TMEM150C,
EVA1B, LRRN1, FRMPD4, PRUNE2, PDGFRL, FAP, AEBP1, COLEC12, CTD-3018O17.5, DOK5, COL6A2, TMEFF1, CDH11, ZMAT4, GNA14, RP11-116B13.1, ARMCX3, DIXDC1, CCDC184, TGFB2, TMEM132D, PALLD, XG, DRD1, MLC1,
ADD3, MDK, DCBLD1, PTPRN, COL1A1, CTSF, MRAS, RP11-1053O12.1, TMEM215, CLIP3, RHOQ, PRKAR1A, SGIP1, C14orf132, THBS2, NPR2, PTGES3P1, USP9YP21, ASAP3, COL3A1, ACSS3, GAS2, AASS, AKAP19, GPNMB,
MFGE8, FRZB, HYDIN2, ZDHHC14, TMEM35A, PCDHGB3, CPZ, RAB9B, PARVA, RP11-974F13.1, PTPN13, MKX, FBLN5, SLC7A8, FSTL1, EPS8, EDNRB, ATP8B2, SGCB, CNTN6, KCNT2, SARAF, ZNF804A, GSC, APPL2
